# oxidoreductase activity, acting on the CH-NH group of donors, quinone or similar compound as acceptor

Organism: Canis lupus familiaris
Source: Gene Ontology annotations
Aspect: molecular function
Evidence codes: IBA biological aspect of ancestor; IEA electronic annotation

Catalysis of an oxidation-reduction (redox) reaction in which a CH-NH group acts as a hydrogen or electron donor and reduces quinone or similar compound.

Genes annotated directly (1):
- PRODH2 (proline dehydrogenase 2): enables, IBA; IEA

Further genes annotated to more specific terms (3):
ETFDH LOC477562 AIFM2

Identifier: GO:0016649
Parent terms: is a oxidoreductase activity, acting on the CH-NH group of donors
Child terms with annotated genes: electron-transferring-flavoprotein dehydrogenase activity (2); proline dehydrogenase activity (2)
